Organism: Homo sapiens
Source: Probes & Drugs

Targets (7):
- REP: inhibitor; covalent; biochemical pActivity 8.27; cellular pActivity 7.3
- TAS2R1 (taste 2 receptor member 1): agonist
- CTSK (cathepsin K): biochemical pActivity 5.92
- CTSS (cathepsin S): biochemical pActivity 5.75
- CYP3A4 (cytochrome P450 family 3 subfamily A member 4): biochemical pActivity 4.33
- CTSV (cathepsin V): biochemical pActivity 4.84
- GDI1 (GDP dissociation inhibitor 1): inhibitor; biochemical pActivity 7.7; drug target

Compound: nirmatrelvir
